Organism: Mus musculus
Source: Alliance of Genome Resources disease annotations
Further genes annotated only to more specific terms: 647
Evidence codes: IEA electronic annotation

Associated genes (105):
- Abat (4-aminobutyrate aminotransferase): implicated via orthology, IEA based on Abat (Rno)
- Ache (acetylcholinesterase): marker via orthology, IEA based on Ache (Rno)
- Adh1 (alcohol dehydrogenase 1 (class I)): marker via orthology, IEA based on Adh1c (Rno)
- Adh4 (alcohol dehydrogenase 4 (class II), pi polypeptide): marker via orthology, IEA based on Adh4 (Rno)
- Aldh2 (aldehyde dehydrogenase 2, mitochondrial): implicated via orthology, IEA based on ALDH2 (Hsa)
- Aqp4 (aquaporin 4): marker via orthology, IEA based on Aqp4 (Rno)
- Avp (arginine vasopressin): implicated via orthology, IEA based on AVP (Hsa)
- Bdnf (brain derived neurotrophic factor): marker via orthology, IEA based on Bdnf (Rno) | implicated via orthology, IEA based on Bdnf (Rno)
- Ca3 (carbonic anhydrase 3): marker via orthology, IEA based on Ca3 (Rno)
- Casp3 (caspase 3): marker via orthology, IEA based on Casp3 (Rno)
- Casp8 (caspase 8): marker via orthology, IEA based on Casp8 (Rno)
- Ccl2 (C-C motif chemokine ligand 2): marker via orthology, IEA based on Ccl2 (Rno)
- Cd4 (CD4 antigen): marker via orthology, IEA based on Cd4 (Rno)
- Cdh13 (cadherin 13): implicated via orthology, IEA based on Cdh13 (Rno)
- Cfl1 (cofilin 1, non-muscle): marker via orthology, IEA based on Cfl1 (Rno)
- Chat (choline O-acetyltransferase): marker via orthology, IEA based on Chat (Rno)
- Chrna7 (cholinergic receptor, nicotinic, alpha polypeptide 7): marker via orthology, IEA based on Chrna7 (Rno)
- Crh (corticotropin releasing hormone): marker via orthology, IEA based on Crh (Rno)
- Crhbp (corticotropin releasing hormone binding protein): implicated via orthology, IEA based on CRHBP (Hsa)
- Crhr1 (corticotropin releasing hormone receptor 1): marker via orthology, IEA based on Crhr1 (Rno)
- Csf1r (colony stimulating factor 1 receptor): marker via orthology, IEA based on Csf1r (Rno)
- Cybb (cytochrome b-245, beta polypeptide): marker via orthology, IEA based on Cybb (Rno)
- Cyp2e1 (cytochrome P450, family 2, subfamily e, polypeptide 1): implicated via orthology, IEA based on CYP2E1 (Hsa) | marker via orthology, IEA based on Cyp2e1 (Rno)
- Disc1 (disrupted in schizophrenia 1): marker via orthology, IEA based on DISC1 (Hsa)
- Drd1 (dopamine receptor D1): marker via orthology, IEA based on Drd1 (Rno)
- Drd2 (dopamine receptor D2): implicated via orthology, IEA based on Drd2 (Rno)
- Drd3 (dopamine receptor D3): marker via orthology, IEA based on Drd3 (Rno)
- Drd4 (dopamine receptor D4): implicated via orthology, IEA based on DRD4 (Hsa) | marker via orthology, IEA based on Drd4 (Rno)
- Egr1 (early growth response 1): marker via orthology, IEA based on Egr1 (Rno)
- Ehmt2 (euchromatic histone lysine N-methyltransferase 2): marker via orthology, IEA based on Ehmt2 (Rno)
- Faah (fatty acid amide hydrolase): implicated via orthology, IEA based on FAAH (Hsa)
- Fasl (Fas ligand): implicated via orthology, IEA based on Faslg (Rno)
- Fn1 (fibronectin 1): marker via orthology, IEA based on Fn1 (Rno)
- Fos (Fos proto-oncogene, AP-1 transcription factor subunit): marker via orthology, IEA based on Fos (Rno)
- Gabra1 (gamma-aminobutyric acid type A receptor subunit alpha 1): marker via orthology, IEA based on Gabra1 (Rno)
- Gabra2 (gamma-aminobutyric acid type A receptor subunit alpha 2): marker via orthology, IEA based on Gabra2 (Rno)
- Gabra3 (gamma-aminobutyric acid type A receptor subunit alpha 3): marker via orthology, IEA based on Gabra3 (Rno)
- Gabra6 (gamma-aminobutyric acid type A receptor subunit alpha 6): marker via orthology, IEA based on Gabra6 (Rno)
- Galr1 (galanin receptor 1): implicated via orthology, IEA based on GALR1 (Hsa)
- Gdnf (glial cell line derived neurotrophic factor): implicated via orthology, IEA based on Gdnf (Rno)
- Gpx1 (glutathione peroxidase 1): marker via orthology, IEA based on Gpx1 (Rno)
- Gpx3 (glutathione peroxidase 3): marker via orthology, IEA based on Gpx3 (Rno)
- Gpx4 (glutathione peroxidase 4): marker via orthology, IEA based on Gpx4 (Rno)
- Grk2 (G protein-coupled receptor kinase 2): marker via orthology, IEA based on GRK2 (Hsa)
- Grk3 (G protein-coupled receptor kinase 3): marker via orthology, IEA based on GRK3 (Hsa)
- Grk5 (G protein-coupled receptor kinase 5): marker via orthology, IEA based on GRK5 (Hsa)
- Grm2 (glutamate receptor, metabotropic 2): implicated via orthology, IEA based on Grm2 (Rno)
- Grm5 (glutamate receptor, metabotropic 5): marker via orthology, IEA based on Grm5 (Rno)
- Gsk3b (glycogen synthase kinase 3 beta): implicated via orthology, IEA based on Gsk3b (Rno)
- Hdac1 (histone deacetylase 1): marker via orthology, IEA based on Hdac1 (Rno)
- Hmgb1 (high mobility group box 1): marker via orthology, IEA based on Hmgb1 (Rno)
- Htr2c (5-hydroxytryptamine (serotonin) receptor 2C): implicated via orthology, IEA based on Htr2c (Rno)
- Htr3b (5-hydroxytryptamine (serotonin) receptor 3B): implicated via orthology, IEA based on HTR3B (Hsa)
- Il18 (interleukin 18): marker via orthology, IEA based on Il18 (Rno)
- Il1b (interleukin 1 beta): marker via orthology, IEA based on Il1b (Rno)
- Il6 (interleukin 6): marker via orthology, IEA based on Il6 (Rno)
- Jun (Jun proto-oncogene, AP-1 transcription factor subunit): marker via orthology, IEA based on Jun (Rno)
- Kcnma1 (potassium large conductance calcium-activated channel, subfamily M, alpha member 1): implicated via orthology, IEA based on slo (Dme)
- Kcnu1 (potassium channel, subfamily U, member 1): implicated via orthology, IEA based on slo (Dme)
- Lhx8 (LIM homeobox protein 8): marker via orthology, IEA based on Lhx8 (Rno)
- Mecp2 (methyl CpG binding protein 2): implicated via orthology, IEA based on Mecp2 (Rno)
- Mir146 (microRNA 146): marker via orthology, IEA based on MIR146A (Hsa)
- Mir182 (microRNA 182): marker via orthology, IEA based on MIR182 (Hsa)
- Mir223 (microRNA 223): marker via orthology, IEA based on MIR223 (Hsa)
- mt-Co2 (cytochrome c oxidase II, mitochondrial): marker via orthology, IEA based on Mt-co2 (Rno)
- Myd88 (myeloid differentiation primary response gene 88): marker via orthology, IEA based on Myd88 (Rno)
- Nfkbia (nuclear factor of kappa light polypeptide gene enhancer in B cells inhibitor, alpha): marker via orthology, IEA based on Nfkbia (Rno)
- Ngf (nerve growth factor): marker via orthology, IEA based on NGF (Hsa), Ngf (Rno)
- Ngfr (nerve growth factor receptor (TNFR superfamily, member 16)): marker via orthology, IEA based on Ngfr (Rno)
- Nps (neuropeptide S): implicated via orthology, IEA based on Nps (Rno)
- Npsr1 (neuropeptide S receptor 1): marker via orthology, IEA based on Npsr1 (Rno)
- Nr3c1 (nuclear receptor subfamily 3, group C, member 1): implicated via orthology, IEA based on NR3C1 (Hsa); IEA based on Nr3c1 (Rno)
- Nr3c2 (nuclear receptor subfamily 3, group C, member 2): implicated via orthology, IEA based on NR3C2 (Hsa)
- Ntf3 (neurotrophin 3): marker via orthology, IEA based on Ntf3 (Rno)
- Ntrk1 (neurotrophic tyrosine kinase, receptor, type 1): marker via orthology, IEA based on Ntrk1 (Rno)
- Ntrk2 (neurotrophic tyrosine kinase, receptor, type 2): marker via orthology, IEA based on Ntrk2 (Rno)
- Ntrk3 (neurotrophic tyrosine kinase, receptor, type 3): marker via orthology, IEA based on Ntrk3 (Rno)
- Ntsr2 (neurotensin receptor 2): marker via orthology, IEA based on Ntsr2 (Rno)
- Oprk1 (opioid receptor, kappa 1): implicated via orthology, IEA based on Oprk1 (Rno)
- Oprl1 (opioid receptor-like 1): implicated via orthology, IEA based on OPRL1 (Hsa) | marker via orthology, IEA based on Oprl1 (Rno)
- Parp1 (poly (ADP-ribose) polymerase family, member 1): marker via orthology, IEA based on Parp1 (Rno)
- Pdyn (prodynorphin): implicated via orthology, IEA based on PDYN (Hsa), Pdyn (Rno) | marker via orthology, IEA based on Pdyn (Rno)
- Per2 (period circadian clock 2): marker via orthology, IEA based on PER2 (Hsa)
- Pla2g4a (phospholipase A2, group IVA (cytosolic, calcium-dependent)): marker via orthology, IEA based on Pla2g4a (Rno)
- Pla2g6 (phospholipase A2, group VI): marker via orthology, IEA based on Pla2g6 (Rno)
- Pnoc (prepronociceptin): implicated via orthology, IEA based on Pnoc (Rno)
- Pomc (pro-opiomelanocortin-alpha): marker via orthology, IEA based on POMC (Hsa), Pomc (Rno); IEA based on Pomc (Rno)
- Ppa2 (pyrophosphatase (inorganic) 2): implicated via orthology, IEA based on PPA2 (Hsa)
- Prmt6 (protein arginine N-methyltransferase 6): marker via orthology, IEA based on Prmt6 (Rno)
- Pten (phosphatase and tensin homolog): implicated via orthology, IEA based on Pten (Rno)
- Rela (Rela proto-oncogene, NFKB subunit): marker via orthology, IEA based on Rela (Rno)
- Rest (RE1-silencing transcription factor): marker via orthology, IEA based on Rest (Rno)
- S100b (S100 protein, beta polypeptide, neural): marker via orthology, IEA based on S100b (Rno)
- Sirt1 (sirtuin 1): marker via orthology, IEA based on Sirt1 (Rno)
- Slc18a2 (solute carrier family 18 (vesicular monoamine), member 2): marker via orthology, IEA based on Slc18a2 (Rno)
- Slc18a3 (solute carrier family 18 (vesicular monoamine), member 3): marker via orthology, IEA based on Slc18a3 (Rno)
- Slc23a2 (solute carrier family 23 (nucleobase transporters), member 2): marker via orthology, IEA based on Slc23a2 (Rno)
- Slc2a1 (solute carrier family 2 (facilitated glucose transporter), member 1): implicated via orthology, IEA based on Slc2a1 (Rno)
- Slc6a4 (solute carrier family 6 (neurotransmitter transporter, serotonin), member 4): implicated via orthology, IEA based on SLC6A4 (Hsa)
- Slc7a11 (solute carrier family 7 (cationic amino acid transporter, y+ system), member 11): implicated via orthology, IEA based on Slc7a11 (Rno)
- Snca (synuclein, alpha): marker via orthology, IEA based on SNCA (Hsa)
- Sncg (synuclein, gamma): implicated via orthology, IEA based on Sncg (Rno)
- Tlr4 (toll-like receptor 4): marker via orthology, IEA based on Tlr4 (Rno)
- Tnf (tumor necrosis factor): marker via orthology, IEA based on Tnf (Rno)
- Tph2 (tryptophan hydroxylase 2): implicated via orthology, IEA based on TPH2 (Hsa)

Disease: substance-related disorder
A disease of mental health involving the abuse or dependence on a substance that is ingested in order to produce a high, alter one's senses, or otherwise affect functioning.
Identifier: DOID:303
Synonyms: organic mental disorders, substance induced; PSAB; substance-related disorders; substance use disorder; substance use disorders
Parent terms: is a disease of mental health; is a Chemically-Induced Disorders
Child terms with annotated genes: withdrawal disorder (91); substance abuse (391); substance-induced psychosis (84); Alcohol-Related Disorders (603); Narcotic-Related Disorders (113); Cocaine-Related Disorders (84); neonatal abstinence syndrome (9); substance dependence (279)
